CTD Gene-Chemical Interactions
Organism: Homo sapiens
Source: Harmonizome
Chemical-gene interactions curated from literature

IC486241: PRKDC, RAD51
troxacitabine: APEX1
pronamide: NR1I2, NR1I3, PPARA
  An organohalogen compound that has formula C12H11Cl2NO. (Chemical Entities of Biological Interest Ontology, CHEBI_34935)
Amoxicillin: CXCL8
  A penicillin in which the substituent at position 6 of the penam ring is a 2-amino-2-(4-hydroxyphenyl)acetamido group. (Chemical Entities of Biological Interest Ontology, CHEBI_2676)
Scopolamine Derivatives: CHRM1, CHRM2, CHRM3, CHRM4, SLC22A2
lactisole: TAS1R1, TAS1R2, TAS1R3
Nitrofurans: GSR
ProstaCaid: PLAU
C186 65: CGB3, F2R
CLIK 148: PHB1, TP53
1,3-dichlorobenzene: ESR1
  A dichlorobenzene carrying chloro substituents at positions 1 and 3. (Chemical Entities of Biological Interest Ontology, CHEBI_36693)
imidazole: ADRB2, CAT, CYP2E1, ENPP7, SDR16C5, TYR
quinoxyfen: NR1I2, RARA
  A member of the class of quinolines carrying two chloro substituents at positions 5 and 7 together with a 4-fluorophenoxy substituent at position 4. A fungicide used mainly to control powdery mildew in cereals. (Chemical Entities of Biological Interest Ontology, CHEBI_82040)
5-methylurapidil: ADRA1A, ADRA1D, HTR1A
bolinaquinone: ALOX5, NOS2, PLA2G2A, PTGS2, TNF
capseal I: PTGS2
Palmitoylcarnitine: PPP3R1
3,4,5-trihydroxybenzamidoxime: CAT, RRM2
ganglioside, GD3: AIFM2, CASP3, DIABLO, TNF
PF 232798: CCR5
clinofibrate: CAT, CRAT, PPARA, PPARG
4-ethylaniline: MPO
6-methoxycomaparvin: TNF
SU 5614: FLT3, VEGFA
Pheniramine: NR1I3
M 50367: AHR, CYP1B1
Sizofiran: IL6
aceclidine: ACHE
1,2,3,5,6,7-hexachloronaphthalene: CYP1A1, CYP1A2
LY 171883: BAD, BAX, CYSLTR1, PPARA, PPARG, RXRA
